Arthrobacter sp. Q36: curated Gene Ontology annotations
Source: UniProt-GOA
Evidence codes: ISS sequence or structural similarity

4-alpha-D-(1->4)-alpha-D-glucanotrehalose trehalohydrolase activity (molecular function, GO:0033942)
- treZ (Malto-oligosyltrehalose trehalohydrolase): enables, ISS
